4 iron, 4 sulfur cluster binding
Xenopus laevis, Gene Ontology annotations

Binding to a 4 iron, 4 sulfur (4Fe-4S) cluster; this cluster consists of four iron atoms, with the inorganic sulfur atoms found between the irons and acting as bridging ligands.

Identifier: GO:0051539
Synonyms: 4 Fe 4 S cluster binding; 4 iron, 4 sulphur cluster binding; 4Fe-4S cluster binding; iron-sulfur cluster 4Fe-4S binding; iron-sulphur cluster 4Fe-4S binding; tetrairon tetrasulfide cluster binding
Parent terms: is a iron-sulfur cluster binding
Aspect: molecular function
Evidence codes: IEA electronic annotation; ISS sequence or structural similarity

Genes annotated directly (3):
- dph2.L (diphthamide biosynthesis 2 L homeolog): enables, ISS
- sdhb.S (succinate dehydrogenase complex subunit B, iron sulfur (Ip) S homeolog): enables, ISS
- dph1.L (diphthamide biosynthesis 1 L homeolog): enables, ISS

Genes annotated directly: enables, IEA (19):
aco2.L, aco2.S, cdk5rap1.L, cdkal1.S, etfdh.L, lias.S, mocs1.L, mutyh.L, ndufs7.L, ndufs7.S, ndufs8.L, ndufv1.L, nubp1.L, nubp1.S, nubp2.L, prim2.S, rsad1.L, rtel1.L, tyw1.S
